Transcription factor: FOXL2 (forkhead box L2)
Species: Homo sapiens
Database: ChEA3 tissue library, endocrine glands
Content: genes co-expressed with the factor in samples of this tissue

Co-expressed genes (300):
GATA3, VMO1, IPMK, PAX1, PVALB, KIF13B, CADM4, CISD1, GREM2, MYO5A, MSX2, PRKCG, PRLR, EFNB3, LGI2, TNFSF10, NCKIPSD, LYNX1, MAFB, BSPRY, PTPN23, RAB11FIP5, DIRAS1, FILIP1L, DSG2,
CHRNA4, DSC2, LRRC61, CASR, FBLN1, ETS2, SYCP2L, PTN, RALB, PACS1, PCDHAC2, SIX1, RNF217, SLC4A2, CXCL16, SCAMP5, CRACD, FMN2, YPEL2, ESRRG, PLAT, EPN3, SMKR1, EZR, RP11-1223D19.5,
HCG4P3, SV2A, SEPTIN5, HMGXB3, SYK, B4GALNT4, PCDHAC1, ZNF664, FAM107B, MCC, RAPGEF5, CHGA, ADAM23, RAB19, SOCS2, ALOX12B, RTN1, RAB6D, ANKRD34B, TM4SF5, PPM1H, SLC7A8, HSPB8, SGK1, OSGIN2,
DENND1C, RLN1, GPR162, DCAF12L2, LRP10, RAB6C, ACTN4, EMX1, KANSL1L, ARHGEF37, GCM2, TINF2, GAD1, EPOP, EPHA7, TDRKH, IL4R, PLCL1, CLIC6, RAB17, ROR1, RTKN, ZBED10P, RCAN1, EPB41L3,
OTUD1, STK38L, KLF17P2, S100A11, MAGEE1, NDRG1, NLRP5, ITGAV, CD109, PLP1, SLC7A7, FGF19, SLC9A2, SLC36A1, RAB15, DNAH11, SREBF2, SPTB, GLTPD2, KCNJ13, TMEM61, ESPN, TPSP2, EEIG1, MORN5,
LRRFIP1, AC006994.3, DMRT2, ARF3, FLRT3, CRIM1, DCTN1, ANO6, CCDC86, COL26A1, FAM25C, DMTN, EPGN, EMILIN2, B4GALNT3, TNFRSF18, BX842568.1, FBXO2, MICALL1, H1-0, DAXX, ATP7B, PRR18, CHDH, ENPEP,
HSFX1, PDE4A, NXPE2, ITGA2, CGN, MYO6, PLA2G3, PGCKA1, KL, DMRT3, KCNJ16, DOP1B, PTGES, HCAR1, SLC9D1, C10orf71, SPATA17, TSSK5P, YPEL5, MICOS10-NBL1, ATP1B1, COBL, LOC102723475, PTMS, KLHDC7B,
PCDHA13, SYNGR3, TJP2, CH17-140K24.5, GCNT1, TNIP1, SERINC2, PDGFB, SOWAHB, TBC1D1, TEAD2, KCND2, FAM171A1, MT-ATP8, RNF213, CD59, SIGLEC5, MAP7, TMEM127, SCRN1, ZBTB45P2, PDLIM1, ARL6, ACSL3, ID2,
PLA1A, CAPN2, ADGRG2, PRSS22, SLC17A5, CFAP95, GIGYF2, ABLIM3, ENTREP2, MYO1D, PGM1, ZMYND15, TTC22, ATP6AP2, HMGA1P8, VDR, NLGN4X, PLCB1, BCL2L2, PLA2G4A, MGAT4A, CA11, GADD45A, KIF3B, NEXMIF,
ITGB6, FOXL2NB, VASH2, PARP1, RHOV, ATP5PBP5, PIK3C2G, RP1-128M12.3, SELENOI, PCDHGB2, TRIM47, THSD7A, N4BP3, NUCB2, PIEZO1, AL034550.1, ANXA7, EPSTI1, STXBP5, OSTF1, PGM5P4, ACVR1B, PTHLH, RAP1GAP2, AC079325.6,
IL17RD, CLEC2L, SLC31A2, NUCB1, PHC1P1, KIF5B, SEPTIN3, CLIP1, ABCG4, ATP2C1, ACTR1B, FRMPD4, CNNM3, WWP1, GPR160, SYT12, CRIPTOP7, ALDH3B2, CBX6, RELL2, GLS, PRR36, LACC1, POPDC2, MEGF8,
PPP1R26, CCDC160, POU2F3, ELOVL2, DHRS7, INPP1, MAGEB17, DENR, BX842568.2, SPINT1, TCN1, CYFIP2, DNMBP, PALLD, ROR2, ARHGAP44, BP-2171C21.4, GUCY1B1, TAPBP, GAREM2, TNFAIP2, EIF2AK1, SPOCK3, AC112229.1, CTD-2547E10.3
